# RP11-446J8.1

Organism: Homo sapiens
Source: miEAA, NPInter mature

microRNAs (2):
hsa-miR-365a-3p, hsa-miR-365b-3p
